Organism: Homo sapiens
Source: Harmonizome dataset DISEASES Text-mining Gene-Disease Association Evidence Scores
Set type: disease
Association: gene-disease associations from automated text-mining of biomedical literature
Measurement: association by text-mining

Genes (8):
- CCL8 (C-C motif chemokine ligand 8)
- EPB41 (erythrocyte membrane protein band 4.1)
- TRIM37 (tripartite motif containing 37)
- CCL13 (C-C motif chemokine ligand 13)
- CCR2 (C-C motif chemokine receptor 2)
- NOS3 (nitric oxide synthase 3)
- CCL2 (C-C motif chemokine ligand 2)
- IL1B (interleukin 1 beta)

Gene list: purulent labyrinthitis
A labyrinthitis which is a bacterial infectious disease of the inner ear, often causing deafness and loss of vestibular function. This is caused when bacteria spread to the inner ear during the course of severe acute otitis media, purulent meningitis, or an enlarging cholesteatoma. (Human Disease Ontology, DOID_13534)
